triosephosphate isomerase deficiency
Mus musculus, Rat Genome Database disease ontology annotations

A glucose metabolism disorder that is characterized by chronic haemolytic anaemia, cardiomyopathy, susceptibility to infections and severe neurological dysfunction, and has material basis in the triosephosphate isomerase enzyme (TPI1) gene inherited as an autosomal recessive trait.

Identifier: DOID:0050884
Synonyms: TPID; triose phosphate-isomerase deficiency
Parent terms: is a congenital nonspherocytic hemolytic anemia; is a glucose metabolism disease
Evidence codes: IAGP association of genotype and phenotype; ISO sequence orthology

Genes annotated directly (1):
- Tpi1 (triosephosphate isomerase 1): IAGP from MouseDO; ISO from CTD; ISO from OMIM; 1 more
